Organism: Homo sapiens
Source: miEAA, GO Annotations indirect mature

microRNAs (1265):
hsa-let-7a-2-3p, hsa-let-7a-3p, hsa-let-7a-5p, hsa-let-7b-3p, hsa-let-7b-5p, hsa-let-7c-3p, hsa-let-7c-5p, hsa-let-7d-5p, hsa-let-7e-5p, hsa-let-7f-1-3p, hsa-let-7f-2-3p, hsa-let-7f-5p, hsa-let-7g-3p, hsa-let-7g-5p, hsa-let-7i-5p, hsa-miR-1-3p, hsa-miR-1-5p, hsa-miR-100-5p, hsa-miR-101-3p, hsa-miR-101-5p, hsa-miR-103a-3p, hsa-miR-106a-3p, hsa-miR-106a-5p, hsa-miR-106b-3p, hsa-miR-106b-5p,
hsa-miR-107, hsa-miR-10a-3p, hsa-miR-10b-5p, hsa-miR-1179, hsa-miR-1180-3p, hsa-miR-1182, hsa-miR-1183, hsa-miR-1185-1-3p, hsa-miR-1185-2-3p, hsa-miR-1200, hsa-miR-1203, hsa-miR-1207-5p, hsa-miR-1208, hsa-miR-122-3p, hsa-miR-122-5p, hsa-miR-1224-3p, hsa-miR-1224-5p, hsa-miR-1227-5p, hsa-miR-1228-3p, hsa-miR-1229-3p, hsa-miR-122b-3p, hsa-miR-1231, hsa-miR-1233-5p, hsa-miR-1234-3p, hsa-miR-1236-3p,
hsa-miR-1237-3p, hsa-miR-1237-5p, hsa-miR-1238-3p, hsa-miR-124-3p, hsa-miR-1245b-3p, hsa-miR-1246, hsa-miR-1247-3p, hsa-miR-1248, hsa-miR-1249-3p, hsa-miR-1249-5p, hsa-miR-1250-3p, hsa-miR-1252-3p, hsa-miR-1253, hsa-miR-1257, hsa-miR-125a-5p, hsa-miR-125b-2-3p, hsa-miR-125b-5p, hsa-miR-1260b, hsa-miR-1262, hsa-miR-1266-3p, hsa-miR-1267, hsa-miR-127-5p, hsa-miR-1270, hsa-miR-1271-3p, hsa-miR-1273h-5p,
hsa-miR-1275, hsa-miR-1276, hsa-miR-1277-3p, hsa-miR-1277-5p, hsa-miR-1278, hsa-miR-128-3p, hsa-miR-1281, hsa-miR-1286, hsa-miR-129-5p, hsa-miR-1292-5p, hsa-miR-1293, hsa-miR-1296-3p, hsa-miR-1296-5p, hsa-miR-1298-5p, hsa-miR-1301-5p, hsa-miR-1302, hsa-miR-1304-3p, hsa-miR-1305, hsa-miR-1307-3p, hsa-miR-130a-3p, hsa-miR-130a-5p, hsa-miR-130b-3p, hsa-miR-130b-5p, hsa-miR-132-3p, hsa-miR-1321,
hsa-miR-1324, hsa-miR-133a-3p, hsa-miR-133a-5p, hsa-miR-133b, hsa-miR-1343-3p, hsa-miR-1343-5p, hsa-miR-135a-5p, hsa-miR-135b-3p, hsa-miR-135b-5p, hsa-miR-136-5p, hsa-miR-137-3p, hsa-miR-138-5p, hsa-miR-139-5p, hsa-miR-140-5p, hsa-miR-141-3p, hsa-miR-141-5p, hsa-miR-142-3p, hsa-miR-142-5p, hsa-miR-144-3p, hsa-miR-145-5p, hsa-miR-1468-3p, hsa-miR-146a-3p, hsa-miR-146a-5p, hsa-miR-146b-5p, hsa-miR-147a,
hsa-miR-148a-3p, hsa-miR-148b-3p, hsa-miR-149-3p, hsa-miR-149-5p, hsa-miR-150-5p, hsa-miR-151a-5p, hsa-miR-151b, hsa-miR-153-3p, hsa-miR-153-5p, hsa-miR-1537-3p, hsa-miR-155-5p, hsa-miR-1587, hsa-miR-15a-5p, hsa-miR-15b-5p, hsa-miR-16-1-3p, hsa-miR-16-2-3p, hsa-miR-16-5p, hsa-miR-17-5p, hsa-miR-181a-5p, hsa-miR-181b-5p, hsa-miR-181c-5p, hsa-miR-181d-3p, hsa-miR-181d-5p, hsa-miR-182-5p, hsa-miR-1827,
hsa-miR-183-3p, hsa-miR-183-5p, hsa-miR-185-3p, hsa-miR-185-5p, hsa-miR-186-3p, hsa-miR-186-5p, hsa-miR-187-5p, hsa-miR-188-5p, hsa-miR-18a-3p, hsa-miR-18a-5p, hsa-miR-18b-5p, hsa-miR-1908-5p, hsa-miR-1909-3p, hsa-miR-190a-3p, hsa-miR-191-3p, hsa-miR-191-5p, hsa-miR-1911-3p, hsa-miR-1913, hsa-miR-1914-3p, hsa-miR-1915-3p, hsa-miR-1915-5p, hsa-miR-192-3p, hsa-miR-192-5p, hsa-miR-193a-3p, hsa-miR-193b-3p,
hsa-miR-195-5p, hsa-miR-196a-3p, hsa-miR-196a-5p, hsa-miR-196b-5p, hsa-miR-197-3p, hsa-miR-1976, hsa-miR-198, hsa-miR-19a-3p, hsa-miR-19b-3p, hsa-miR-200a-3p, hsa-miR-200b-3p, hsa-miR-200c-3p, hsa-miR-202-3p, hsa-miR-203a-3p, hsa-miR-203b-3p, hsa-miR-204-5p, hsa-miR-205-3p, hsa-miR-205-5p, hsa-miR-2053, hsa-miR-2054, hsa-miR-206, hsa-miR-20a-3p, hsa-miR-20a-5p, hsa-miR-20b-5p, hsa-miR-21-3p,
hsa-miR-21-5p, hsa-miR-210-3p, hsa-miR-211-5p, hsa-miR-2110, hsa-miR-2113, hsa-miR-2114-3p, hsa-miR-2115-3p, hsa-miR-2116-3p, hsa-miR-2117, hsa-miR-212-3p, hsa-miR-212-5p, hsa-miR-214-5p, hsa-miR-215-5p, hsa-miR-216a-3p, hsa-miR-216a-5p, hsa-miR-216b-3p, hsa-miR-218-2-3p, hsa-miR-218-5p, hsa-miR-219a-1-3p, hsa-miR-219a-2-3p, hsa-miR-219a-5p, hsa-miR-219b-3p, hsa-miR-219b-5p, hsa-miR-22-3p, hsa-miR-221-3p,
hsa-miR-221-5p, hsa-miR-222-3p, hsa-miR-223-3p, hsa-miR-223-5p, hsa-miR-2276-3p, hsa-miR-2276-5p, hsa-miR-2355-5p, hsa-miR-23a-3p, hsa-miR-23a-5p, hsa-miR-23b-3p, hsa-miR-23b-5p, hsa-miR-23c, hsa-miR-24-3p, hsa-miR-2467-3p, hsa-miR-25-3p, hsa-miR-25-5p, hsa-miR-2681-5p, hsa-miR-2682-3p, hsa-miR-2682-5p, hsa-miR-26a-5p, hsa-miR-26b-5p, hsa-miR-27a-3p, hsa-miR-27a-5p, hsa-miR-27b-3p, hsa-miR-27b-5p,
hsa-miR-28-5p, hsa-miR-2861, hsa-miR-2909, hsa-miR-296-3p, hsa-miR-296-5p, hsa-miR-297, hsa-miR-29a-3p, hsa-miR-29a-5p, hsa-miR-29b-1-5p, hsa-miR-29b-3p, hsa-miR-29c-3p, hsa-miR-300, hsa-miR-301a-3p, hsa-miR-301b-3p, hsa-miR-302a-3p, hsa-miR-302a-5p, hsa-miR-302b-3p, hsa-miR-302b-5p, hsa-miR-302c-3p, hsa-miR-302c-5p, hsa-miR-302d-3p, hsa-miR-302d-5p, hsa-miR-302e, hsa-miR-302f, hsa-miR-3065-3p,
hsa-miR-3065-5p, hsa-miR-3074-5p, hsa-miR-30a-3p, hsa-miR-30a-5p, hsa-miR-30b-3p, hsa-miR-30c-1-3p, hsa-miR-30c-2-3p, hsa-miR-30c-5p, hsa-miR-30d-3p, hsa-miR-30e-3p, hsa-miR-31-3p, hsa-miR-31-5p, hsa-miR-3119, hsa-miR-3120-3p, hsa-miR-3120-5p, hsa-miR-3123, hsa-miR-3124-3p, hsa-miR-3126-5p, hsa-miR-3127-3p, hsa-miR-3128, hsa-miR-3133, hsa-miR-3140-5p, hsa-miR-3141, hsa-miR-3143, hsa-miR-3144-3p,
hsa-miR-3146, hsa-miR-3147, hsa-miR-3148, hsa-miR-3149, hsa-miR-3150a-3p, hsa-miR-3150b-3p, hsa-miR-3151-3p, hsa-miR-3152-3p, hsa-miR-3153, hsa-miR-3154, hsa-miR-3155a, hsa-miR-3155b, hsa-miR-3157-3p, hsa-miR-3158-3p, hsa-miR-3159, hsa-miR-3160-3p, hsa-miR-3163, hsa-miR-3173-3p, hsa-miR-3174, hsa-miR-3175, hsa-miR-3176, hsa-miR-3177-5p, hsa-miR-3179, hsa-miR-3180, hsa-miR-3180-3p,
hsa-miR-3180-5p, hsa-miR-3182, hsa-miR-3184-5p, hsa-miR-3190-5p, hsa-miR-3192-3p, hsa-miR-3192-5p, hsa-miR-3196, hsa-miR-32-5p, hsa-miR-320a-3p, hsa-miR-320e, hsa-miR-323a-3p, hsa-miR-323b-5p, hsa-miR-324-3p, hsa-miR-324-5p, hsa-miR-325, hsa-miR-326, hsa-miR-328-3p, hsa-miR-328-5p, hsa-miR-329-3p, hsa-miR-329-5p, hsa-miR-330-3p, hsa-miR-331-3p, hsa-miR-331-5p, hsa-miR-335-5p, hsa-miR-33a-3p,
hsa-miR-33a-5p, hsa-miR-340-5p, hsa-miR-342-3p, hsa-miR-345-5p, hsa-miR-346, hsa-miR-34a-3p, hsa-miR-34a-5p, hsa-miR-34b-5p, hsa-miR-34c-5p, hsa-miR-3529-3p, hsa-miR-3529-5p, hsa-miR-3606-3p, hsa-miR-3609, hsa-miR-361-3p, hsa-miR-361-5p, hsa-miR-3611, hsa-miR-3613-3p, hsa-miR-3613-5p, hsa-miR-3615, hsa-miR-3616-5p, hsa-miR-362-3p, hsa-miR-3620-5p, hsa-miR-3622a-3p, hsa-miR-3622b-3p, hsa-miR-3622b-5p,
hsa-miR-363-3p, hsa-miR-363-5p, hsa-miR-3646, hsa-miR-3652, hsa-miR-3658, hsa-miR-365a-3p, hsa-miR-365b-3p, hsa-miR-3662, hsa-miR-3663-3p, hsa-miR-3664-3p, hsa-miR-3667-3p, hsa-miR-3668, hsa-miR-367-3p, hsa-miR-3671, hsa-miR-3672, hsa-miR-3674, hsa-miR-3675-3p, hsa-miR-3675-5p, hsa-miR-3677-5p, hsa-miR-3678-3p, hsa-miR-3680-3p, hsa-miR-3681-3p, hsa-miR-3681-5p, hsa-miR-3684, hsa-miR-3685,
hsa-miR-3686, hsa-miR-3688-3p, hsa-miR-3689a-3p, hsa-miR-3689b-3p, hsa-miR-3689c, hsa-miR-3689d, hsa-miR-369-3p, hsa-miR-3692-3p, hsa-miR-3692-5p, hsa-miR-370-3p, hsa-miR-3714, hsa-miR-371a-5p, hsa-miR-371b-5p, hsa-miR-372-3p, hsa-miR-372-5p, hsa-miR-373-3p, hsa-miR-373-5p, hsa-miR-374a-3p, hsa-miR-374a-5p, hsa-miR-374b-5p, hsa-miR-374c-3p, hsa-miR-374c-5p, hsa-miR-375-3p, hsa-miR-376a-2-5p, hsa-miR-376a-5p,
hsa-miR-377-3p, hsa-miR-377-5p, hsa-miR-378a-5p, hsa-miR-379-5p, hsa-miR-381-3p, hsa-miR-382-5p, hsa-miR-383-3p, hsa-miR-383-5p, hsa-miR-384, hsa-miR-3910, hsa-miR-3911, hsa-miR-3915, hsa-miR-3919, hsa-miR-3922-3p, hsa-miR-3924, hsa-miR-3925-3p, hsa-miR-3925-5p, hsa-miR-3926, hsa-miR-3927-5p, hsa-miR-3928-3p, hsa-miR-3928-5p, hsa-miR-3929, hsa-miR-3934-3p, hsa-miR-3934-5p, hsa-miR-3940-3p,
hsa-miR-3940-5p, hsa-miR-3941, hsa-miR-3942-3p, hsa-miR-3945, hsa-miR-3973, hsa-miR-3976, hsa-miR-409-3p, hsa-miR-410-3p, hsa-miR-410-5p, hsa-miR-411-5p, hsa-miR-423-3p, hsa-miR-423-5p, hsa-miR-424-5p, hsa-miR-425-5p, hsa-miR-4251, hsa-miR-4252, hsa-miR-4257, hsa-miR-4258, hsa-miR-4259, hsa-miR-4260, hsa-miR-4261, hsa-miR-4262, hsa-miR-4263, hsa-miR-4265, hsa-miR-4267,
hsa-miR-4269, hsa-miR-4271, hsa-miR-4274, hsa-miR-4275, hsa-miR-4276, hsa-miR-4277, hsa-miR-4278, hsa-miR-4279, hsa-miR-4282, hsa-miR-4283, hsa-miR-4284, hsa-miR-4286, hsa-miR-4287, hsa-miR-4288, hsa-miR-4289, hsa-miR-429, hsa-miR-4292, hsa-miR-4293, hsa-miR-4294, hsa-miR-4296, hsa-miR-4298, hsa-miR-4299, hsa-miR-4300, hsa-miR-4306, hsa-miR-4308,
hsa-miR-4310, hsa-miR-4311, hsa-miR-4312, hsa-miR-4318, hsa-miR-4320, hsa-miR-4321, hsa-miR-4322, hsa-miR-4324, hsa-miR-4325, hsa-miR-4328, hsa-miR-4330, hsa-miR-4422, hsa-miR-4424, hsa-miR-4425, hsa-miR-4426, hsa-miR-4427, hsa-miR-4428, hsa-miR-4430, hsa-miR-4433b-3p, hsa-miR-4434, hsa-miR-4435, hsa-miR-4436a, hsa-miR-4436b-3p, hsa-miR-4437, hsa-miR-4438,
hsa-miR-4446-3p, hsa-miR-4446-5p, hsa-miR-4451, hsa-miR-4452, hsa-miR-4453, hsa-miR-4454, hsa-miR-4455, hsa-miR-4456, hsa-miR-4457, hsa-miR-4458, hsa-miR-4460, hsa-miR-4469, hsa-miR-4470, hsa-miR-4475, hsa-miR-4476, hsa-miR-4477b, hsa-miR-4478, hsa-miR-448, hsa-miR-4481, hsa-miR-4483, hsa-miR-4484, hsa-miR-4485-5p, hsa-miR-4487, hsa-miR-4488, hsa-miR-4489,
hsa-miR-4493, hsa-miR-4496, hsa-miR-4499, hsa-miR-449c-5p, hsa-miR-4500, hsa-miR-4502, hsa-miR-4504, hsa-miR-4505, hsa-miR-4506, hsa-miR-4507, hsa-miR-4509, hsa-miR-450a-2-3p, hsa-miR-450a-5p, hsa-miR-450b-5p, hsa-miR-4510, hsa-miR-4514, hsa-miR-4516, hsa-miR-452-3p, hsa-miR-4525, hsa-miR-4527, hsa-miR-4528, hsa-miR-4530, hsa-miR-4531, hsa-miR-4533, hsa-miR-4534,
hsa-miR-4536-3p, hsa-miR-4537, hsa-miR-4538, hsa-miR-455-3p, hsa-miR-4632-5p, hsa-miR-4633-3p, hsa-miR-4635, hsa-miR-4638-5p, hsa-miR-4643, hsa-miR-4644, hsa-miR-4645-5p, hsa-miR-4647, hsa-miR-4648, hsa-miR-4649-3p, hsa-miR-4650-3p, hsa-miR-4652-5p, hsa-miR-4653-3p, hsa-miR-4654, hsa-miR-4659a-3p, hsa-miR-4659b-3p, hsa-miR-466, hsa-miR-4661-3p, hsa-miR-4662a-5p, hsa-miR-4662b, hsa-miR-4663,
hsa-miR-4665-5p, hsa-miR-4666a-3p, hsa-miR-4667-3p, hsa-miR-4667-5p, hsa-miR-4668-3p, hsa-miR-4668-5p, hsa-miR-4669, hsa-miR-4672, hsa-miR-4673, hsa-miR-4674, hsa-miR-4676-5p, hsa-miR-4678, hsa-miR-4680-3p, hsa-miR-4682, hsa-miR-4683, hsa-miR-4684-5p, hsa-miR-4685-3p, hsa-miR-4689, hsa-miR-4691-5p, hsa-miR-4692, hsa-miR-4693-3p, hsa-miR-4693-5p, hsa-miR-4696, hsa-miR-4697-5p, hsa-miR-4698,
hsa-miR-4699-3p, hsa-miR-4700-3p, hsa-miR-4700-5p, hsa-miR-4701-3p, hsa-miR-4701-5p, hsa-miR-4706, hsa-miR-4707-3p, hsa-miR-4708-3p, hsa-miR-4709-3p, hsa-miR-4710, hsa-miR-4712-3p, hsa-miR-4712-5p, hsa-miR-4713-5p, hsa-miR-4716-3p, hsa-miR-4716-5p, hsa-miR-4721, hsa-miR-4722-3p, hsa-miR-4722-5p, hsa-miR-4723-5p, hsa-miR-4724-3p, hsa-miR-4724-5p, hsa-miR-4725-3p, hsa-miR-4726-3p, hsa-miR-4727-3p, hsa-miR-4728-3p,
hsa-miR-4728-5p, hsa-miR-4731-5p, hsa-miR-4733-3p, hsa-miR-4734, hsa-miR-4735-3p, hsa-miR-4735-5p, hsa-miR-4739, hsa-miR-4742-3p, hsa-miR-4742-5p, hsa-miR-4743-3p, hsa-miR-4744, hsa-miR-4745-5p, hsa-miR-4747-5p, hsa-miR-4749-3p, hsa-miR-4749-5p, hsa-miR-4753-3p, hsa-miR-4755-5p, hsa-miR-4756-5p, hsa-miR-4757-5p, hsa-miR-4759, hsa-miR-4760-5p, hsa-miR-4761-3p, hsa-miR-4762-5p, hsa-miR-4763-3p, hsa-miR-4766-3p,
hsa-miR-4766-5p, hsa-miR-4767, hsa-miR-4768-3p, hsa-miR-4768-5p, hsa-miR-4769-3p, hsa-miR-4769-5p, hsa-miR-4772-3p, hsa-miR-4775, hsa-miR-4778-3p, hsa-miR-4779, hsa-miR-4781-3p, hsa-miR-4784, hsa-miR-4786-5p, hsa-miR-4789-3p, hsa-miR-4789-5p, hsa-miR-4793-3p, hsa-miR-4793-5p, hsa-miR-4795-3p, hsa-miR-4795-5p, hsa-miR-4796-3p, hsa-miR-4797-5p, hsa-miR-4798-5p, hsa-miR-4803, hsa-miR-484, hsa-miR-485-5p,
hsa-miR-486-3p, hsa-miR-486-5p, hsa-miR-488-5p, hsa-miR-490-3p, hsa-miR-491-5p, hsa-miR-493-3p, hsa-miR-493-5p, hsa-miR-494-5p, hsa-miR-495-5p, hsa-miR-497-5p, hsa-miR-498-5p, hsa-miR-5000-3p, hsa-miR-5004-3p, hsa-miR-5006-3p, hsa-miR-5007-3p, hsa-miR-5009-3p, hsa-miR-500a-5p, hsa-miR-501-5p, hsa-miR-5010-3p, hsa-miR-5010-5p, hsa-miR-5011-5p, hsa-miR-502-5p, hsa-miR-503-3p, hsa-miR-503-5p, hsa-miR-505-3p,
hsa-miR-505-5p, hsa-miR-506-3p, hsa-miR-506-5p, hsa-miR-507, hsa-miR-508-5p, hsa-miR-5087, hsa-miR-5088-3p, hsa-miR-5088-5p, hsa-miR-5089-3p, hsa-miR-5089-5p, hsa-miR-509-3p, hsa-miR-5094, hsa-miR-510-5p, hsa-miR-5100, hsa-miR-511-3p, hsa-miR-512-3p, hsa-miR-512-5p, hsa-miR-513a-3p, hsa-miR-513a-5p, hsa-miR-513b-5p, hsa-miR-513c-3p, hsa-miR-513c-5p, hsa-miR-514b-5p, hsa-miR-515-5p, hsa-miR-517a-3p,
hsa-miR-517b-3p, hsa-miR-517c-3p, hsa-miR-5187-3p, hsa-miR-5189-3p, hsa-miR-518a-5p, hsa-miR-5190, hsa-miR-5193, hsa-miR-5194, hsa-miR-5196-3p, hsa-miR-5196-5p, hsa-miR-5197-5p, hsa-miR-519a-3p, hsa-miR-519b-3p, hsa-miR-519c-3p, hsa-miR-519d-3p, hsa-miR-519e-5p, hsa-miR-520a-3p, hsa-miR-520a-5p, hsa-miR-520b-3p, hsa-miR-520c-3p, hsa-miR-520d-3p, hsa-miR-520d-5p, hsa-miR-520e-3p, hsa-miR-520f-5p, hsa-miR-520g-3p,
hsa-miR-520h, hsa-miR-524-5p, hsa-miR-525-5p, hsa-miR-526b-3p, hsa-miR-526b-5p, hsa-miR-527, hsa-miR-539-5p, hsa-miR-541-3p, hsa-miR-542-5p, hsa-miR-544a, hsa-miR-544b, hsa-miR-545-3p, hsa-miR-545-5p, hsa-miR-548a-3p, hsa-miR-548a-5p, hsa-miR-548ab, hsa-miR-548ad-5p, hsa-miR-548ae-3p, hsa-miR-548ae-5p, hsa-miR-548ag, hsa-miR-548ah-3p, hsa-miR-548ah-5p, hsa-miR-548ai, hsa-miR-548aj-3p, hsa-miR-548aj-5p,
hsa-miR-548ak, hsa-miR-548am-3p, hsa-miR-548am-5p, hsa-miR-548an, hsa-miR-548ao-5p, hsa-miR-548ap-5p, hsa-miR-548aq-3p, hsa-miR-548aq-5p, hsa-miR-548ar-3p, hsa-miR-548ar-5p, hsa-miR-548as-5p, hsa-miR-548at-5p, hsa-miR-548au-5p, hsa-miR-548av-3p, hsa-miR-548av-5p, hsa-miR-548aw, hsa-miR-548ax, hsa-miR-548ay-5p, hsa-miR-548az-3p, hsa-miR-548az-5p, hsa-miR-548b-3p, hsa-miR-548b-5p, hsa-miR-548ba, hsa-miR-548bb-5p, hsa-miR-548c-3p,
hsa-miR-548c-5p, hsa-miR-548d-5p, hsa-miR-548e-3p, hsa-miR-548e-5p, hsa-miR-548f-3p, hsa-miR-548f-5p, hsa-miR-548g-3p, hsa-miR-548g-5p, hsa-miR-548h-5p, hsa-miR-548i, hsa-miR-548j-3p, hsa-miR-548j-5p, hsa-miR-548k, hsa-miR-548l, hsa-miR-548n, hsa-miR-548o-5p, hsa-miR-548p, hsa-miR-548q, hsa-miR-548s, hsa-miR-548t-5p, hsa-miR-548u, hsa-miR-548w, hsa-miR-548x-3p, hsa-miR-548x-5p, hsa-miR-548y,
hsa-miR-550a-3-5p, hsa-miR-550a-5p, hsa-miR-551b-5p, hsa-miR-555, hsa-miR-557, hsa-miR-5571-3p, hsa-miR-5571-5p, hsa-miR-5572, hsa-miR-558, hsa-miR-5580-3p, hsa-miR-5582-5p, hsa-miR-5585-5p, hsa-miR-5586-3p, hsa-miR-5587-5p, hsa-miR-5589-5p, hsa-miR-559, hsa-miR-5590-3p, hsa-miR-5590-5p, hsa-miR-5591-5p, hsa-miR-561-3p, hsa-miR-564, hsa-miR-567, hsa-miR-5680, hsa-miR-5681b, hsa-miR-5682,
hsa-miR-5683, hsa-miR-5689, hsa-miR-569, hsa-miR-5690, hsa-miR-5692a, hsa-miR-5692b, hsa-miR-5692c, hsa-miR-5693, hsa-miR-5694, hsa-miR-5698, hsa-miR-570-5p, hsa-miR-5702, hsa-miR-5703, hsa-miR-571, hsa-miR-573, hsa-miR-574-3p, hsa-miR-574-5p, hsa-miR-575, hsa-miR-576-3p, hsa-miR-577, hsa-miR-578, hsa-miR-5787, hsa-miR-581, hsa-miR-582-5p, hsa-miR-583,
hsa-miR-584-3p, hsa-miR-584-5p, hsa-miR-588, hsa-miR-589-3p, hsa-miR-590-3p, hsa-miR-595, hsa-miR-596, hsa-miR-597-3p, hsa-miR-600, hsa-miR-603, hsa-miR-605-3p, hsa-miR-605-5p, hsa-miR-607, hsa-miR-6071, hsa-miR-6072, hsa-miR-6073, hsa-miR-6077, hsa-miR-6078, hsa-miR-6081, hsa-miR-6083, hsa-miR-6086, hsa-miR-6090, hsa-miR-610, hsa-miR-612, hsa-miR-6124,
hsa-miR-6126, hsa-miR-6127, hsa-miR-6129, hsa-miR-613, hsa-miR-6130, hsa-miR-6133, hsa-miR-615-3p, hsa-miR-616-5p, hsa-miR-619-5p, hsa-miR-620, hsa-miR-623, hsa-miR-624-3p, hsa-miR-625-5p, hsa-miR-626, hsa-miR-627-3p, hsa-miR-628-5p, hsa-miR-629-3p, hsa-miR-629-5p, hsa-miR-632, hsa-miR-636, hsa-miR-642a-3p, hsa-miR-642a-5p, hsa-miR-642b-3p, hsa-miR-644a, hsa-miR-647,
hsa-miR-648, hsa-miR-6499-3p, hsa-miR-6500-5p, hsa-miR-6501-5p, hsa-miR-6502-3p, hsa-miR-6502-5p, hsa-miR-6503-5p, hsa-miR-6504-3p, hsa-miR-6505-3p, hsa-miR-6506-5p, hsa-miR-651-3p, hsa-miR-6512-5p, hsa-miR-6513-3p, hsa-miR-6514-3p, hsa-miR-6514-5p, hsa-miR-6515-3p, hsa-miR-6516-3p, hsa-miR-6516-5p, hsa-miR-652-3p, hsa-miR-653-5p, hsa-miR-654-3p, hsa-miR-654-5p, hsa-miR-655-3p, hsa-miR-655-5p, hsa-miR-660-3p,
hsa-miR-663a, hsa-miR-664a-3p, hsa-miR-665, hsa-miR-670-3p, hsa-miR-670-5p, hsa-miR-671-5p, hsa-miR-6715b-5p, hsa-miR-6719-3p, hsa-miR-6721-5p, hsa-miR-6722-3p, hsa-miR-6722-5p, hsa-miR-6724-5p, hsa-miR-6726-5p, hsa-miR-6727-3p, hsa-miR-6729-3p, hsa-miR-6730-3p, hsa-miR-6731-5p, hsa-miR-6732-3p, hsa-miR-6732-5p, hsa-miR-6733-5p, hsa-miR-6734-5p, hsa-miR-6735-3p, hsa-miR-6735-5p, hsa-miR-6736-5p, hsa-miR-6738-3p,
hsa-miR-6738-5p, hsa-miR-6739-5p, hsa-miR-6741-3p, hsa-miR-6741-5p, hsa-miR-6742-3p, hsa-miR-6743-3p, hsa-miR-6744-3p, hsa-miR-6744-5p, hsa-miR-6745, hsa-miR-6746-5p, hsa-miR-6747-3p, hsa-miR-6747-5p, hsa-miR-6748-5p, hsa-miR-6749-3p, hsa-miR-675-3p, hsa-miR-6751-5p, hsa-miR-6752-3p, hsa-miR-6753-5p, hsa-miR-6755-3p, hsa-miR-6756-3p, hsa-miR-6756-5p, hsa-miR-6758-5p, hsa-miR-6759-5p, hsa-miR-676-5p, hsa-miR-6760-5p,
hsa-miR-6763-5p, hsa-miR-6764-3p, hsa-miR-6764-5p, hsa-miR-6766-5p, hsa-miR-6767-3p, hsa-miR-6768-3p, hsa-miR-6769a-5p, hsa-miR-6769b-5p, hsa-miR-6770-5p, hsa-miR-6771-3p, hsa-miR-6771-5p, hsa-miR-6773-5p, hsa-miR-6776-5p, hsa-miR-6777-5p, hsa-miR-6778-3p, hsa-miR-6778-5p, hsa-miR-6779-5p, hsa-miR-6780a-3p, hsa-miR-6780a-5p, hsa-miR-6780b-5p, hsa-miR-6781-3p, hsa-miR-6782-3p, hsa-miR-6782-5p, hsa-miR-6783-3p, hsa-miR-6783-5p,
hsa-miR-6785-5p, hsa-miR-6786-5p, hsa-miR-6787-3p, hsa-miR-6787-5p, hsa-miR-6788-5p, hsa-miR-6790-3p, hsa-miR-6791-3p, hsa-miR-6791-5p, hsa-miR-6792-3p, hsa-miR-6792-5p, hsa-miR-6793-3p, hsa-miR-6794-5p, hsa-miR-6795-5p, hsa-miR-6796-3p, hsa-miR-6796-5p, hsa-miR-6797-5p, hsa-miR-6798-5p, hsa-miR-6799-5p, hsa-miR-6800-3p, hsa-miR-6801-5p, hsa-miR-6803-5p, hsa-miR-6805-5p, hsa-miR-6806-3p, hsa-miR-6806-5p, hsa-miR-6807-5p,
hsa-miR-6808-5p, hsa-miR-6809-3p, hsa-miR-6809-5p, hsa-miR-6811-3p, hsa-miR-6813-3p, hsa-miR-6815-3p, hsa-miR-6816-3p, hsa-miR-6816-5p, hsa-miR-6817-5p, hsa-miR-6818-5p, hsa-miR-6819-3p, hsa-miR-6821-3p, hsa-miR-6822-3p, hsa-miR-6823-3p, hsa-miR-6824-3p, hsa-miR-6825-5p, hsa-miR-6827-5p, hsa-miR-6828-3p, hsa-miR-6828-5p, hsa-miR-6829-3p, hsa-miR-6831-3p, hsa-miR-6832-3p, hsa-miR-6832-5p, hsa-miR-6833-3p, hsa-miR-6834-3p,
hsa-miR-6834-5p, hsa-miR-6835-3p, hsa-miR-6838-5p, hsa-miR-6839-3p, hsa-miR-6840-3p, hsa-miR-6841-3p, hsa-miR-6842-3p, hsa-miR-6846-5p, hsa-miR-6847-3p, hsa-miR-6848-5p, hsa-miR-6849-3p, hsa-miR-6849-5p, hsa-miR-6851-5p, hsa-miR-6852-5p, hsa-miR-6853-5p, hsa-miR-6856-5p, hsa-miR-6858-3p, hsa-miR-6858-5p, hsa-miR-6859-3p, hsa-miR-6861-5p, hsa-miR-6864-3p, hsa-miR-6864-5p, hsa-miR-6867-3p, hsa-miR-6867-5p, hsa-miR-6868-3p,
hsa-miR-6869-5p, hsa-miR-6870-3p, hsa-miR-6870-5p, hsa-miR-6871-3p, hsa-miR-6871-5p, hsa-miR-6872-3p, hsa-miR-6873-5p, hsa-miR-6874-5p, hsa-miR-6875-5p, hsa-miR-6876-3p, hsa-miR-6876-5p, hsa-miR-6877-3p, hsa-miR-6878-3p, hsa-miR-6878-5p, hsa-miR-6879-5p, hsa-miR-6881-3p, hsa-miR-6883-5p, hsa-miR-6884-3p, hsa-miR-6884-5p, hsa-miR-6885-5p, hsa-miR-6886-3p, hsa-miR-6887-5p, hsa-miR-6888-3p, hsa-miR-6888-5p, hsa-miR-6889-5p,
hsa-miR-6890-3p, hsa-miR-6890-5p, hsa-miR-6891-3p, hsa-miR-6891-5p, hsa-miR-6892-3p, hsa-miR-6893-3p, hsa-miR-6893-5p, hsa-miR-6894-3p, hsa-miR-7-1-3p, hsa-miR-7-5p, hsa-miR-708-3p, hsa-miR-7106-5p, hsa-miR-7107-5p, hsa-miR-7109-5p, hsa-miR-711, hsa-miR-7111-3p, hsa-miR-7111-5p, hsa-miR-7113-3p, hsa-miR-7151-3p, hsa-miR-7151-5p, hsa-miR-7152-5p, hsa-miR-7153-3p, hsa-miR-7157-5p, hsa-miR-7158-3p, hsa-miR-7159-3p,
hsa-miR-7159-5p, hsa-miR-7160-3p, hsa-miR-7160-5p, hsa-miR-7161-5p, hsa-miR-7162-3p, hsa-miR-744-3p, hsa-miR-744-5p, hsa-miR-7515, hsa-miR-758-5p, hsa-miR-759, hsa-miR-760, hsa-miR-764, hsa-miR-765, hsa-miR-766-3p, hsa-miR-766-5p, hsa-miR-767-3p, hsa-miR-769-5p, hsa-miR-770-5p, hsa-miR-7702, hsa-miR-7703, hsa-miR-7843-5p, hsa-miR-7844-5p, hsa-miR-7846-3p, hsa-miR-7847-3p, hsa-miR-7849-3p,
hsa-miR-7850-5p, hsa-miR-7851-3p, hsa-miR-7854-3p, hsa-miR-7855-5p, hsa-miR-7975, hsa-miR-7977, hsa-miR-7978, hsa-miR-8054, hsa-miR-8055, hsa-miR-8057, hsa-miR-8061, hsa-miR-8063, hsa-miR-8066, hsa-miR-8069, hsa-miR-8073, hsa-miR-8076, hsa-miR-8077, hsa-miR-8078, hsa-miR-8080, hsa-miR-8082, hsa-miR-8084, hsa-miR-8085, hsa-miR-8087, hsa-miR-8089, hsa-miR-8485,
hsa-miR-873-3p, hsa-miR-873-5p, hsa-miR-874-3p, hsa-miR-874-5p, hsa-miR-875-5p, hsa-miR-877-3p, hsa-miR-877-5p, hsa-miR-885-5p, hsa-miR-888-3p, hsa-miR-891a-3p, hsa-miR-891b, hsa-miR-892a, hsa-miR-892b, hsa-miR-892c-5p, hsa-miR-920, hsa-miR-921, hsa-miR-922, hsa-miR-92a-1-5p, hsa-miR-92a-2-5p, hsa-miR-92a-3p, hsa-miR-92b-3p, hsa-miR-93-3p, hsa-miR-93-5p, hsa-miR-935, hsa-miR-937-5p,
hsa-miR-938, hsa-miR-939-3p, hsa-miR-939-5p, hsa-miR-940, hsa-miR-941, hsa-miR-942-3p, hsa-miR-942-5p, hsa-miR-944, hsa-miR-96-3p, hsa-miR-96-5p, hsa-miR-98-3p, hsa-miR-98-5p, hsa-miR-99a-3p, hsa-miR-99b-3p, hsa-miR-99b-5p

microRNA set: double-stranded DNA binding (GO:0003690)
